Organism: Mus musculus
Source: Mouse Genome Informatics, Mammalian Phenotype annotations of single-gene genotypes

Genes whose perturbation gives this phenotype (4):
- Ankrd17 (ankyrin repeat domain 17): Ankrd17<tm1.1Yty>/Ankrd17<tm1.1Yty> PMID:19619540
- Bmp4 (bone morphogenetic protein 4): Bmp4<tm2(tetO-Bmp4,lacZ)Jfm>/Bmp4<tm2(tetO-Bmp4,lacZ)Jfm> PMID:22219353
- Fbxl19 (F-box and leucine-rich repeat protein 19): Fbxl19<tm1.2Hko>/Fbxl19<tm1.2Hko> PMID:29809150
- Itgb1 (integrin beta 1 (fibronectin receptor beta)): Itgb1<tm1Ehi>/Itgb1<tm1Ehi> PMID:11980921

Phenotype: abnormal cardiac mesenchyme morphology
any structural anomaly of the embryonic connective tissue made up of loosely aggregated mesenchymal cells, supported by interlaminar jelly, that gives rise to the developing cardiac structures
Identifier: MP:0011264
Parent terms: is a abnormal cardiovascular development
